Organism: Mus musculus
Source: Gene Ontology annotations
Aspect: molecular function
Evidence codes: IBA biological aspect of ancestor; IDA direct assay; IEA electronic annotation; IMP mutant phenotype; ISO sequence orthology

Genes annotated directly (1):
- Haao: enables, IDA PMID:1611505; IDA PMID:24189070; IMP (part of L-tryptophan catabolic process) PMID:28792876; IDA PMID:7805640; 3 more

GO term: 3-hydroxyanthranilate 3,4-dioxygenase activity
Catalysis of the reaction: 3-hydroxyanthranilate + O2 = cis,cis-2-amino-3-(3-oxoprop-1-enyl)but-2-enedioate + H+.
Identifier: GO:0000334
Parent terms: is a oxidoreductase activity, acting on single donors with incorporation of molecular oxygen, incorporation of two atoms of oxygen
